Organism: Mus musculus
Source: TFLink, small- and large-scale evidence (part 1 of 4)

Targets (12936):
Gm10644, Top1, Apmap, Cd180, Nhlrc2, Nrxn1, Sat1, Pax9, Lrrc3, Pebp1, Gimap1, Foxc1, Kcng3, Apeh, Raver1, Cd1d1, Arl2, Cibar1, Etfbkmt, S100pbp, Dpp9, Pcdh9, Serinc4, Cyp4f18, Kcnq2,
Rad23a, Kdm5a, Kcnh3, Hipk1, Ssmem1, Ticrr, Slc6a6, Akirin2, Adam19, Nap1l1, Limd1, Zfp182, Gm10719, Hnrnpl, Zfp281, Ap3s2, Sos2, Mta2, Fnta, Pcdhgb6, Il2ra, Psme3ip1, Wdr45b, Osgin1, Dus4l,
Tnni2, Tex9, Fubp1, Crcp, Ghsr, Kcne3, Rttn, Fam78b, BC051142, Ntn4, Tmem223, Gdpgp1, Lnx2, Fgf13, Bend3, Rasl10a, Mycl, Ptdss2, Tcp1, Fam43a, Naxe, Lig1, Atm, Coch, Mtarc2,
Cox7a1, Dnajc30, Uhmk1, Mreg, Klf4, Rab19, Ddx20, Cd200, Cenpa, Adgrv1, Prkra, Tstd2, Krabd3, Cldn22, Caps2, Rasl2-9, Zfp668, Zfp280c, Thyn1, Oas3, Pspc1, Aim2, Pipox, Dtd1, Vdac2,
Slc35f6, Mtcl2, Inpp5k, Uqcr10, Mpv17, Gak, Pabir2, Zim1, F930017D23Rik, Rbbp8, Gm28308, Smurf2, Atg10, Atxn2, Acsl4, H2ac4, Agbl5, Rest, Mr1, Fastkd3, Dtx2, Rabgef1, Kcnj12, Idnk, Cox5b-ps,
Fabp3, Vps37d, Aacs, Zfp646, Oxld1, Tfdp1, A930004D18Rik, Pdgfc, Il21, Adgrg5, Pgap1, Fra10ac1, Cnn2, Rhebl1, Wdfy3, Ppp2r1a, Izumo2, Mgat4e, Rbck1, Atp8b5, Zdhhc12, Chmp3, Usp25, Zfp472, Pigb,
Fbxo33, Bnip1, Hfm1, Hspa1b, Invs, Marchf3, Twnk, Slc24a5, Eif4a3, Ruvbl2, Bpifb5, Gtf2ird1, Cdr1, Jmjd1c, Sbno1, Gabra1, Arfgap3, Fbxl4, Ins1, Wasf1, Cyp2j6, Pgap2, Atg13, Smpd4, Prps1,
Phf23, Slc67a2, Zfp976, Sybu, Rmdn3, Kcnj10, Ccdc63, Hoxa6, Nags, Klf9, Hmgcs1, Ubr3, Fry, Map3k2, Tmem151b, Fam50a, Sgce, Atf3, Zfp455, Dda1, Dld, Nup62cl, Ubqln4, Slc46a3, Trappc2b,
Tgm3, Rpl10, Mrpl58, Spink10, Htra1, Tpk1, Styx, Zfp292, Cog5, Rgs22, Intu, Gpr107, Rflnb, Ift56, Pkib, Pwwp2a, Gdf11, Ralgds, Tsku, Ms4a4b, Ndufb8, Wars2, Lars1, Etnk1, Katna1,
Gnpnat1, Aatf, Sv2a, Utp15, Map3k3, Ca2, Psmd11, Safb, Ech1, Uqcc3, Exoc6, Mcub, Dennd6a, Scube2, Agpat2, Esrp1, Gas2l3, Rims3, Atosa, Iglc3, Lad1, Hacl1, Wdr44, Klhdc4, Gpsm2,
Wnk4, Arpc4, Nhp2, Sult2b1, Ttc29, Cd96, Slc35d2, Emc6, Gata3un, Sp1, Bloc1s1, Twsg1, Mcoln1, Mphosph6, Abca3, Fam3a, Fbxl16, Atad2, Rbm7, Trim37, Dvl1, Ppp1r12b, Stx4a, Hnrnpll, Vta1,
Ints10, Siah2, Syvn1, Nr2f2, Zfp985, Calcrl, Fbxo40, Gnpda2, Zfp784, Siglecg, Ccz1, Rtraf, Dnajc22, Cbfa2t3, Chad, Rasgrp4, Coq8a, Tcea2, Cox6c, Trdv1, Cpeb3, Crmp1, Ppfia4, Abraxas1, Dis3,
Fanci, Rcor1, Ttc7, Gapdh, Kctd10, Pcna, Fermt2, Ano7, Gsk3b, Mrpl10, Ccdc85b, Abhd10, Ccdc13, Tnfrsf25, Robo4, Lyl1, Pde4b, Abcg2, Colgalt1, Ankrd34b, Ulk3, Rsu1, Bacc1, Stn1, Slc38a6,
Slc19a2, Wdr5, Ak6, Rgs6, Tradd, Pcdhac2, Tram2, Trappc3l, Trim8, Dcp2, Stard6, Atg4d, Snapc5, Spr, Zfp608, Zfp811, Esd, Dnah17, Fcor, Psmc1, Cenph, Inca1, Tgfbrap1, Nynrin, Pes1,
Bbs7, Kctd12, Rad52, Gba2, Zfp998, Rgs12, Frat1, Dennd11, Sema4a, Smim30, Rab33a, Stam2, Tmem266, Myd88, Polk, Pira13, Erp44, Hspb9, Fcrl2, Gprin3, Fmc1, Cemip, Nsg1, Rpl18a, Eps8,
Exog, Glra1, Spry4, Ocln, Cyb561, Parn, Uprt, Rprml, Ano8, Sox4, Calhm5, Wnt10b, Tdrd7, 3110070M22Rik, Wnt3, Odad4, Scap, Mblac1, Rundc3b, Igf2bp3, Tor1a, Zfp229, Poli, Tm6sf2, Patl1,
Slc12a2, Cog2, Emc8, Bpifb4, Pcid2, Cyfip2, Fkbpl, Tnfrsf14, Nup155, Yars2, Col4a5, Ddx60, Atp6v1f, Stat5b, Tbrg1, C2, Atat1, Snai1, Map2k4, Slx1b, Npm1, Sdr39u1, Dcaf8, Meltf, Lims1,
Pde8a, Btf3l4, Sfswap, Atp10d, Phip, Ltbp4, Meis3, Flot2, Septin6, Abca1, Pde5a, Grik3, Hspb8, Hk2, Lipe, Cyb5rl, Mrpl3, Gm11627, Eno4, Simc1, Gdpd1, Gatad1, Timp3, Ap2m1, Ssrp1,
Klrd1, Sympk, Acap3, 4930558K02Rik, Hadhb, Extl3, Hoxc5, Camk2b, Tm9sf1, Il34, Mfge8, Hacd3, Zfp101, Mcrs1, Atp4a, Ppp1r15a, F2rl1, H2bc14, Fut9, Grk2, Hspa13, Caml, Prdm14, Dalrd3, Disp2,
Cbfa2t2, Rpap1, Zfp354c, Sox5, Mrpl39, Sec11c, 2010109A12Rik, Bsnd, Alg14, Spata6l, Cpq, Phf5a, Setd7, Pitpna, Cnot9, Mast2, Tdrd3, Npy, Isoc1, Cgas, Prxl2a, Tesk2, Irs2, P2ry6, H2ac22,
Psma6, Trim30b, Birc5, Polr3k, Thoc2, Cenpm, Cacna1a, Oas1b, Ninj1, Dedd, Cyp2s1, Ints5, Hif1an, Zgrf1, Trim27, Arap2, Nt5c1a, Frat2, Abce1, Nlrp1b, Slc22a4, Tmem9b, Lef1, Blzf1, Pik3c3,
Phax, Dynlt2b, Wdr62, Setd6, St7l, Prmt7, Rps3, Inhba, Cd44, Tfdp2, Atp8b2, Scyl2, Dner, Nup160, Nt5c3b, Wdr47, Gtse1, Ccl3, Mapda, Ap2s1, Pi4kb, Bid, Diras2, Zfp457, Eef2kmt,
Ncbp1, Dzip3, Gm43738, Phf7, Zfp2, Olfml2a, Marchf2, Mx2, Ccdc90b, Fgf16, Nudt1, Pla2g6, Rundc1, Fermt3, Isoc2a, Psmd6, Ndufb11, Vps4b, Plekho1, Rbpms, Nudc, Prdx6, Khdrbs1, Nagk, Tfcp2l1,
Acp3, Rbm18, Atp2b4, Apobr, Otud7b, Dnm1, Zfp655, Cul7, Shoc2, Rapgef3, Slirp, Rps16, Fan1, Cpt2, Paqr8, Slc39a10, Mrps9, Hspa9, Ak1, Tbcc, Klk8, Cysrt1, Tmem256, Riox2, Rbm42,
Fam184a, Nop53, Golm1, Ankrd60, Atp6v0c, Ube2g1, Limch1, Slc37a2, Egf, Srebf2, Ilf3, Rcsd1, Rpp21, Plekhh2, Pla2g4a, Slc39a8, Cfap161, Nanos1, Map4k2, Zfp882, Snx10, Gm16253, Ptcd1, Slc7a8, Pold3,
Plekha4, Mtfr2, Atg14, Axin2, Gramd4, Mcf2, Ggact, Ca13, Vegfa, Cul1, Qki, Tedc1, Zscan20, Lsm1, Myt1, Zfp944, Csrnp1, Acot13, E2f6, Fsbp, Pdlim3, Rap1a, Cmtm8, Zfp369, Prlr,
Negr1, Fam8a1, Ubb, Cmtm7, Ino80d, Pik3c2a, Rb1cc1, Mgst2, Gm29394, Sema4c, Smchd1, Pcnx1, Akap8l, Zbed6, Nat9, Cartpt, Dnajc11, H2az2, Nphp1, Sergef, C1rl, Fzd3, Ftl1, Cdkl2, Ubash3a,
Abhd8, B3gnt9, Cyb561a3, Phf1, Pnldc1, Tef, Ctsf, Acap1, Ube2t, Nav2, Fen1, Sh3kbp1, Slc25a12, Polr1c, Col23a1, Asns, Rps6ka4, Trib1, Abcf3, Mims2, Rnft1, Large2, Prrt1b, Pafah1b2, Map3k10,
Sfxn3, Lclat1, Tyw5, Gfra2, Aimp1, Snai3, Bahcc1, Sorbs2, Alg2, Rab2a, Tm6sf1, Qtrt2, Dtnb, Tmem209, Rragd, Cideb, Txn2, Ivns1abp, Spag6, S100a11, Spag1, Mettl25b, Ghitm, Dlc1, Rhobtb2,
Gmps, Khk, Ckap4, Cfap54, Lgr4, Actr8, Dennd2d, Trim59, Trim2, Nkap, Nt5dc3, Nol7, Dbndd2, U2af2, Gad1, Lzts2, Fbxl15, Atad1, Eif2d, Pdzd11, Nolc1, N4bp2l2, Aire, Tyrobp, Cyp2u1,
Me2, Cdk2, Ccdc97, Lrrc56, Fgfr3, Tceanc2, Tmbim6, Btf3, Lrp11, Bean1, Igf1r, Acaca, Ptrh1, Fzd6, Cdh20, Ap5z1, Mcm3, Elp4, Ccdc39, Tspan31, Rin1, Zfyve28, Speer1f, Ipmk, Cnnm2,
Slpi, Cntln, Dpm2, Nsmce1, Abcb8, Syn1, Phospho1, Kpna4, Otulin, Psat1, Dnm2, Dipk2a, Isl1, Bop1, Smim41, Rpl24, Dync1li2, Tra2a, Tmf1, Ramp1, Rps18, Zfp954, Itgam, Gimap4, Foxc2,
Plekhf1, Ammecr1, Cxadr, Trim12a, Arhgap15, Gm43720, Enkur, Zswim5, Mllt10, Anapc15, Ptpn14, Lzts1, Trim14, Akt2, Slc35h1, Fa2h, Mkks, Plcb2, Sfxn4, Arhgap20, Bloc1s5, Anxa5, Rxylt1, Dusp15, Spata2l,
Col18a1, Ca11, Gprc5a, Rbks, Dnajc25, Zfp493, Senp2, Acy1, Aldh6a1, Mtf2, Tgds, Cd93, Grsf1, Pomt2, Bank1, Itpr3, Zfp677, H2ac13, Tasor, Tmem63a, Ankrd40, AB124611, Itpr2, Aqp5, Sugp1,
Klhl26, Kbtbd2, Cnot2, St6gal1, Lztr1, Cutc, Clybl, Ap3m1, Ltb, Snrnp48, Kcnd2, Ska2, Egr3, Podxl2, Psme1, Pwp2, Riok3, Trmt1, Dusp1, Nat2, Relb, Wdr1, Wdr89, Hacd2, Plekhh3,
Bcap31, Shroom3, 2310009B15Rik, Aldh7a1, Cherp, Lsm4, Abi1, Or8u8, Smim11, Slc37a3, Qtgal, Lsp1, Sftpd, Sntg1, Aff1, Hs6st3, Unc13d, Igkv1-135, Nup210, Icam5, Nf1, Mzf1, Septin4, Mkrn1, Dmrta2,
Spry1, Dpy19l1, Rtn1, Miga1, Oxct1, Cryl1, Eef1g, Polr1b, Or8g19, Fkbp5, Itga8, Nutf2, Appl1, Ccdc30, Ncf2, Serpinb1a, Dnase1l3, Mrps35, Akr7a5, Ikbkg, Tbc1d13, Erlin2, Sema3g, Pdcd2l, Rhpn2,
Plekhg5, Gins1, Cbx8, Efcab6, Bcorl1, Mroh8, Marveld3, Gnas, Itgav, Ccdc38, Tmprss11g, Igkv9-123, Siae, Nbn, Shf, Creg1, Tspan12, Exoc6b, Coil, Ctnnbip1, Pgpep1, Secisbp2l, Dclre1a, Ankrd45, Tchp,
Ddx27, Rbmxl2, Pde4d, Ro60, Trmt1l, Rps8, Prss16, Rhoh, Syne1, Pnkp, Lrrk2, Ccdc138, Pdzk1ip1, Scrib, Sync, Runx2, Pign, Rbm38, Pcnx4, Phf20l1, Tbc1d9b, Slc22a17, Zfp37, Trbv13-2, Acbd7,
Gpatch2, Gtf2a1, Dnajc5, Myc, Dnajc6, Nhej1, Tmem222, Srp68, Actl6b, Eif4g3, Fut2b, Tmem216, Meis1, Steap2, Cuta, Dll1, Ripor1, Ntng2, Gtf3c3, Zbtb22, Itga4, Orc3, Parp6, Czib, Oscp1,
Zfp202, Atp5mf, Ell, Trim34a, Olig3, Wnk1, Tmem229b, Trim26, Syde1, Mtnd5, Tnnt3, Top6bl, Eme2, Xk, Mllt11, Ablim1, Cul2, Dcaf7, Slc2a13, Baz2a, Rsrp1, Fnbp4, Rab11fip1, Lamtor2, Ahsa2,
Gpr108, Dkc1, Kansl3, Wbp2, Rgs8, Dagla, Srgap2, Bbs5, Rgl1, Ipo5, Aldoc, Chmp2b, Nipal1, Togaram2, Psd, Il6st, Wipi2, Cd2bp2, Itga6, Ldlrap1, Wdsub1, Tti1, Irag2, Fanca, Farp1,
Ctdsp2, Wdr7, Rars2, Ern1, Igdcc3, Btg2, Calm3, Mtr, Gpr84, Zfp622, Mgat4b, Magoh, Rasa2, Spata13, Clba1, Spty2d1, Trappc13, Clcn3, Mycbp, Trim66, Upk1a, Slc11a1, Fam72a, Ndfip2, Mnt,
Sbno2, Ttc5, Fhip1b, Mapk8ip3, Prps1l3, Dmwd, Rhoa, Bmpr1b, Fam32a, Smim45, Mau2, Fxr2, Rap2c, Hdhd2, Fam162a, Il12rb1, Med15, Gpatch8, Zap70, Nsmce2, Fam110b, Eri1, Dlx4, Zfp746, Rfx2,
Bcs1l, Zscan10, Spata18, Grm3, Scgb1c1, Cnpy4, Terf2, Snx4, Smim33, Psd4, Gtf2b, Dtx3l, Actr1b, Zer1, Ddx51, Scamp4, Pkn1, Pan2, Clns1a, Caap1, Eral1, Dcun1d4, Stx5a, Malsu1, Cd37,
Mib2, Vim, Nxph3, Mtfmt, Sp9, Tctn1, Gclc, Prox1, Smim20, Wnk2, Il2rb, Tm2d2, 2210016L21Rik, Slc35a2, Mtif2, Slc30a1, Atxn7l2, Ptpn18, Cox17, Mknk1, Acat1, Gm49486, Flvcr1, Ifit1bl1, Eif4g2,
Zfp90, Rnasek, Tsc22d4, Sel1l, Clta, Hars2, Syce2, Tbrg4, Extl2, Rrm1, Mlh3, Odaph, Zfp938, Gipc3, Elovl6, Upp1, Xkr5, Prpf18, Plscr1, Nup50, Ndufb6, Zbbx, Map3k6, Gpc3, Snf8,
Lrrc15, Vps13a, Cirbp, C130032M10Rik, Rc3h2, Chd8, Por, A630001G21Rik, Ppp4c, Vapa, Zfp335, Mycbp2, Igkv10-94, Ly75, Fam110a, Atxn1, Dcaf1, Clp1, Csf2rb2, Lmbr1, Dusp13, Shprh, Chek1, Fam171a2, Tbc1d19,
Nr1h2, Nfrkb, Kcnn3, Zfp740, Unc119, Sptlc2, Pidd1, Napg, Lhb, Fam98b, Pcbp4, Ugdh, Vcp, Prpf40a, Mctp1, Fahd2a, Hspe1, Frmd8, Mthfs, Pcdhb13, Ints3, Wdr55, Dnajc21, Dock9, Tmem167b,
St6galnac6, Gm5475, Nit1, Aig1, Rassf4, Phf2, Ptgr2, Fam171b, Ten1, Ranbp3l, Snrpd2, Tbr1, Oas2, Nr4a2, Plcl2, Pank4, Dnajc7, H1f7, Gm20521, Ccdc86, Sugct, Rps27a, Tspan2, Fhl2, Cdk12,
Ldlrad4, Nadk2, Rwdd2a, N4bp1, Aarsd1, Nudcd1, Maml1, Ercc8, Pus1, Zbtb14, Zfp235, Adprm, Ephx2, Fcf1, Gas2l1, Rtn4rl1, Bend5, Cope, Ext2, Vmn1r4, Acp5, Wls, Dhcr7, Per2, Dlk1,
Gm42688, Cyba, Etf1, Kctd15, Tacc3, Fpgs, Raly, Tekt5, Ndc1, Rasgrp1, Kcnab1, Srpk3, Spsb1, Rsph3a, Slc12a8, Ninj2, Rpl8, Cdk4, Pars2, Peli2, Npc2, Capns1, Chmp7, Tmx1, Rtkn2,
Usp14, Kbtbd6, Fdx1, Ptpra, Ap5m1, Mms22l, Pde7a, Ppil4, Mis18bp1, Cracd, Dusp18, Cetn4, Slc39a14, Zfp750, Snrpd1, Sccpdh, Dpy19l3, Uvrag, Ppp3cb, Gins4, Btn2a2, Zdhhc7, Fbxo25, Lca5, Asphd1,
Clic5, Nfam1, Gstt3, Mok, Ggct, Lrsam1, Zfp512b, Lsm12, Pggt1b, Thoc7, Hoxc6, Bcar3, Bex1, Rab3b, Rpl34, Ube2ql1, Nmrk1, Fbxo17, Zfp362, Slc25a23, Plagl2, B4galt2, Pbx2, Spin2c, Dele1,
Cacng2, Cert1, Mrpl34, Zscan2, Bag5, Prmt2, Micu2, Becn1, Pcdh10, Inppl1, Fxyd5, Mier3, Ripply3, Slc35b1, 3110001I22Rik, Aasdh, Polm, Tmem168, Havcr1, Mob3a, Psmf1, Pdzd9, Serpinb9, Rab30, Wdfy2,
Zfp157, Upb1, Nudt18, Vps50, Met, Gcnt4, Tas1r1, Acad12, Pi4k2b, Arhgap42, Zbtb8b, Ankrd52, Anxa6, Pcdhga11, Mindy1, Mmp17, Arsi, Tigd5, Zfp760, Prdm4, Lhpp, Dusp19, Cep192, Dhfr, Tuba4a,
Galnt4, Hrob, Rbpjl, Dsp, Unc79, Ccl6, Trp53bp2, Mmp14, Ppm1j, Utp3, Pkp3, Prrg2, Cybrd1, Txnl1, Siah1b, Taf3, Idh2, Btbd6, Cdh23, Mzb1, Atxn7l3b, Zfp595, Ube2h, Noazfp, Card19,
Sik2, Cited1, Cacna1s, Tagln3, Fam120c, Dennd5a, Tent4a, Nfatc3, Gpr85, Grap2, Qrfp, Tmod1, Plekhj1, Srf, Psen1, Bbs10, Zfp473, Taf1c, Ncs1, Lrrn2, Gtpbp6, Enoph1, Mxra7, Spred2, Tfrc,
Nol3, Spn, Spata2, Dlg5, Stox1, Gngt2, Ubn2, Gpr137, Slc75a1, Lag3, Tnc, Spart, Trpv2, Eef1akmt1, Slc33a1, Rad51ap2, Psmb6, Heca, Nudt16l1, Cenpl, Hnrnpa3, Alad, Fbxl13, Tex264, Zfyve1,
Nsd2, Dcaf12, Metap1, Med31, Fbxl18, Six5, Xbp1, Glipr1, Pbdc1, Snx33, Zfp696, Ccdc149, Mia3, Exosc3, Fn3k, Pofut1, Rarg, Ppfia1, Chpf2, Spin4, Klhl35, St6galnac4, Ppard, Arfrp1, Camk2n2,
Dgat1, Ltbp1, Ppm1m, Atp6v1c1, Gja3, Tbc1d17, Ky, Fam185a, Ms4a5, Nomo1, Klhl2, Kdsr, Bcr, Ptbp3, Mtnd6, Dnajc10, Scaf4, Tmem240, Treml2, Vps35l, Tram1, Maf1, Ccdc47, Scara5, Pigr,
Vash2, Zbtb32, Akap7, Tsc1, Pllp, Stx2, Sbf2, H2ac20, Micos10, Bsg, Stim2, Ark2n, Ikbke, Rnf34, Kdm3a, Lrrc23, Map3k1, Hdac10, Tfg, Dlg1, Tmem68, Lasp1, Pxk, Fbxl17, Phactr4,
Ppp1r3c, 3110082J24Rik, Pitpnc1, Cdc14a, Amd1, Syn2, Plcd1, Ipo7, Pex3, Inf2, Mydgf, Rps19, Izumo4, Brms1l, Pisd, Phf13, Zzef1, Rasa4, Sec23ip, Dgki, 4930519P11Rik, Eif6, Mitf, Tbl3, Plaur,
Mon1a, Tspyl3, Gtf2e2, Ndufv2, Tomm5, Itprid2, Acaa1a, Ttll7, Vgll4, Emc3, Stmn1, Zfp407, Rab35, Zfp937, Ppig, Slc19a3, Got2, Lage3, Sufu, Foxa1, Lrguk, Kcmf1, Ube2l6, Swi5, Seh1l,
Prn, Gm26620, Raet1d, Cmtr1, Cenpt, Setd2, Snai2, Fem1a, Abcd3, Asxl2, Bcat1, Dydc1, Pgam5, Dll4, 9530068E07Rik, Irgm1, Cdk1, Cul5, Cdadc1, Paqr5, H2ac12, Rpl7, Ublcp1, Ccdc59, Klhl11,
Ptger3, Pea15a, Trmt9b, Ccdc77, Lamb1, Stk10, Igkv4-53, Ap5s1, Nol6, Hsd17b4, Ttll4, Rrp7a, Rapsn, Dnajc17, Babam2, Gm11992, Ca9, Nmi, Mtus2, Abca7, Bace2, Hk1, Mycn, Crppa, Stk33,
Cnksr3, Ankrd55, Icmt, Kcnh6, Spsb3, Lingo1, R3hcc1l, Lpin1, Gpr141b, Plxnb2, Gstm7, Akt1s1, Mapk7, Zfp318, Mrpl27, Glrx5, Cldn34c1, Map2, Lysmd4, Dnajc14, Slmap, Slc2a9, Arf6, Sox14, Bst1,
Oxsm, Top3a, Atg2b, Ptprd, Lrrc4, Moap1, Ptk7, Ssc4d, Golga3, Gsn, Ier3ip1, Tor1aip2, Slc43a3, Gpalpp1, Zyx, Ccnt1, Hnrnph2, Pabpc4, Ccnh, 2310003L06Rik, BC034090, Prdm10, Atp8b4, Tnfrsf13c, Dvl2,
Ddx47, Tmem191, Nr3c2, Cd4, Parm1, Wnt11, Zfpm2, Arhgef10l, Chrdl2, Lmbr1l, Scn2b, Rpl35a, Ankmy1, Vbp1, Chic2, Gabbr1, E2f3, Fam20c, Nrros, Mterf2, Sgo2, Anapc10, Mmp11, Mrfap1, Trim16,
Jakmip1, Rad54l, Hoxd10, Atg16l2, Klf11, Lrrc8d, Ccdc62, Klhl34, Atp2b1, Abl1, Ms4a6b, Tmem129, Nucb2, Tcim, Pclaf, 1810024B03Rik, Mtif3, Psma1, Tcp11l2, Eif3a, Gpam, Tbxas1, Tssc4, Flnb, Clps,
Gimap5, Chac1, Fndc10, Peds1, Primpol, Apba2, Yif1b, Dmac1, Scn4b, Asap2, Lman2l, Cant1, Shox2, Marchf6, Drap1, Aldh5a1, Psmb7, N4bp3, Rps6kc1, Tusc1, Ttf1, Rnf26rt, Mpzl3, Ctnnd1, Ddx25,
Cst3, Yipf5, Faf1, Vpreb3, Ppp3r1, Aifm2, Cxxc5, Smap2, Fam168b, Vcan, Ppp1r3e, Cacna1b, Litaf, Pag1, Abi3, Nploc4, Ddb2, Prex2, Selenoh, Ssc5d, Topbp1, Fam234a, Kremen2, Trdmt1, Pdcd1lg2,
Cdc42, Ttc4, Recql, Got1, S1pr2, Dlec1, Ppm1a, Cfap58, Ccdc184, Apex2, Baz2b, Ankrd27, Strap, Mindy3, Traj52, Coa8, Fgd6, Zfp768, Arfgap1, Als2, B4galt1, Crip1, Zmym3, Cul4a, Rnft2,
Map1a, Adgrl2, Brd2, Ncoa2, Cpsf3, Prnp, Tspyl2, Ccng1, Lrp12, Iws1, Cldn5, Poc1a, Ppp4r1, Wdr12, Caprin1, Rom1, Fem1c, Dppa2, Pip5k1c, Cyp4f13, Accs, Casp2, Rhog, Zfp800, Mthfsd,
Nup35, Impdh1, Hmgn5, Sec14l1, Akap12, Lats2, Cops6, Cenpb, Osbp, Cacfd1, Ramacl, Ripk2, Ccdc51, Zdhhc4, H2ac6, Cdk17, Zfp266, Ahrr, Tesc, Tox4, 2410002F23Rik, Pin1, Lins1, Zyg11a, Gtf2e1,
Zfp516, Arl6ip6, Sf3a1, Cdc37, Ccnd2, Zwint, Ykt6, Grina, Cox10, Ttc17, Mageh1, Mfap2, Ppib, Hmg20b, Kbtbd11, Best1, Zdhhc14, Adam3, 2310033P09Rik, Strada, Cdc123, Dpcd, Zfp598, Trdv2-1, Rbmxl1,
Abhd3, Dhrs4, Clec2h, Eif3e, Ada, Heatr6, Rcn2, Ccdc171, Taf4, Ifit3b, Tspear, Rpl39, Itpa, Ranbp10, Zbtb7c, Tlr1, Cltc, Igkv10-95, Pnkd, Fosl2, Tsr3, Trmt2b, Tcf12, Capza1, Bmx,
Phtf2, Rab7, Retsat, 2310022A10Rik, Tars2, Itga3, Gng12, Cers1, Foxo1, Kcnj2, Idh1, 6430550D23Rik, Mipol1, Cbarp, Gm973, Ttc33, Med6, Fuz, Pygb, Sephs2, Ube2o, Snrk, Pxn, Fbln2, Trappc6b,
Traf5, Tsen15, Crebrf, Kctd3, Fam169b, Pnpla8, Pamr1, Arhgap19, Farsb, Slc25a40, Stx16, Begain, Matn4, Thoc3, Ctbp1, E2f5, Sema4d, Vps11, Ccdc40, Arrdc1, Plekha8, Tet2, Nusap1, Lamb2, Wfdc3,
Alg13, Nelfcd, Fcgr1, Blcap, Ankmy2, Ifna4, Snrpg, Tmem130, Aptx, S1pr3, Znrf3, Pcyt2, Cdk6, Panx1, Podnl1, Rbms1, Eif2s3x, Mtmr10, Creld2, Cdkn3, Aifm1, Zdhhc23, Islr2, Gm15446, Phrf1,
Mmachc, Etv3, Cln8, Dis3l2, Zfp184, Htr7, Hirip3, Fes, Mlkl, Ubc, Bcl6b, Crtac1, Pole4, Gnb3, Ddx18, 3300002I08Rik, Susd6, Tnfsf4, Mga, Klhl24, Zfyve27, Ehd1, Rwdd3, Ubxn2b, Iqcg,
Aktip, Rbm12b1, Deaf1, Rbm4, Tex10, Kif5c, St7, Rab39b, Psma2, Canx, Qsox2, Kcnk12, Abcc3, Prrc2c, Or9s15, Bmal1, Pgs1, Phf11b, Ampd3, Dpp3, Rabggtb, Slc43a1, Sstr2, Brd9, Nuak1,
Thnsl1, Tmem186, Dnase2a, Cln5, Jag2, Armc5, Fzd1, Atp6v0a1, Gm5468, Zfp367, Efemp1, Galnt12, Itgbl1, Ess2, Immp1l, Tecpr1, Abraxas2, Epb41l2, Impact, Gle1, Hps4, Pacc1, Scimp, Pcdhgb1, Teddm2,
Efcab14, Sdhaf2, Mboat1, Zfp467, Nme7, Rfxank, Nsfl1c, Rae1, Psrc1, Stx7, Zfp953, Syf2, Skp1, Npff, Zfp442, Hsd17b10, Etv5, Rbm39, Nup54, Zbtb9, Cdc42ep2, Asah1, Rps23, Crispld2, Nol8,
Prr33, Bmpr2, Zfp936, Lrrcc1, Arid1b, Arid5b, Gm20489, Prr23a1, Hoxa3, Nppb, Nod1, Ncor2, Tmem248, Pomgnt1, Fam187b, Pear1, Ubn1, Dnai7, Abcc5, Mylk3, BC025920, Acsl6, Cep72, Klrb1b, Ebp,
Slf2, Uxt, Zcchc17, Bfar, Pcdhgb4, Trim28, Acot7, Leng9, Apbb2, Mrpl1, Mideas, Fam90a1b, Tnfrsf1a, Tgfbi, Mllt1, Aldh3b1, Lypla1, Prickle3, Ccnl1, C2cd2l, Zbtb7a, Micos13, Tacc1, Iffo2, Wwp1,
Tmem25, Dffb, Nol10, Fcsk, Emg1, Epg5, Pink1, Myom2, Med16, Nsun6, Bcas2, Cbx2, C1qtnf1, Mmaa, Pfn1, Zfp382, Micall2, Bcar1, Foxf2, Ube4a, Armc6, Klk1, Gusb, Bcl2l14, Ebi3,
Ftsj1, Filip1, Utp6, Eci2, Pik3r4, Acy3, Pdhb, Syngr1, Brpf3, Hmox2, Hmgxb3, Snx11, Tmem94, Sox8, Zfp160, Spaca6, Prrc2a, Cd244a, Gnai3, Plk1, Kif18a, Zbtb11, Tmc8, Pdss1, Coro7,
Elp1, P4ha3, Nbr1, Coq3, Naaa, Tac1, Atoh8, Traj42, Grhl1, Cs, Rln1, Fndc3b, Tmem260, Lmo4, Vma21, H2-T23, P2rx5, Fuca1, Polr1h, Prkcd, Zbtb40, Nmd3, Cnpy2, Spata3, Phc2,
Tuft1, Ift43, Ift38, Ube2c, Cox19, Il15ra, Tent2, Gprin2, Senp6, Cd48, Vav3, Rhof, Myot, Skp2, Pcgf5, Trex1, Etfdh, Nkd1, Uhrf2, Tenm3, Igkv2-137, Serpinb1c, Arl8a, Mettl16, Cdc20b,
Gm19684, Tcte2, Arhgap27, Rnf24, Ola1, Ctnnal1, Vrk2, Vpreb1a, Marchf1, Map4k4, Parp14, H2-K1, Vwa3a, Nedd1, Bag4, Fh1, Prickle4, Gsx2, Iars1, Nkx3-2, Wdfy1, Rnf152, Srebf1, Mettl28, Nyap1,
Oxsr1, Coro2b, Rptor, Tnk1, Rnf103, Tex22, Ran, Npat, Cdh22, Csgalnact1, Chchd3, Mmab, Pard6g, Cage1, Olfm1, Bptf, Vars2, Ibtk, Rfc3, Zcwpw1, Smap1, Traf3, Nr2f6, Gm4792, Prss32,
Rabif, Bms1, Ppp2r2a, Bsn, Stambpl1, Fabp9, Yaf2, Zfp763, Ercc1, Rab18, Crybg2, Tnfaip8l1, Tma7, Blvra, Sema3f, Dact3, Tuba1c, Ehf, Shc2, Recql4, Fgf11, Cnn3, Scrn3, Gm10715, Per1,
Fbxl6, Rbm22, Sidt2, Cnbp, Six1, Itpripl2, Tfcp2, Usp8, Nudt22, Lta, Dhx29, Mdm4, Snu13, Dkk1, Stxbp1, Atrip, Syt9, Slc30a6, Myo1d, Dync2li1, Ifngr2, Hnrnpr, Plekhg4, Ddx39a, Ubp1,
Cfap69, Eea1, Nsun4, Unc93b1, Ipp, Nipsnap2, Nfs1, Gen1, Cib1, Arhgap23, Arrdc3, Dhdh, Ddx50, Gab3, Asnsd1, Trpc1, Ikzf5, Agtpbp1, Rit1, Cfl2, Grin3b, Cstad, G6pc3, Cox20, Lama3,
Urb1, Isyna1, Keap1, Zfyve9, Dhdds, Polr2i, Tbc1d22b, Pak6, Hc, Ralgps2, Ccnb1, P3h1, 4921513I03Rik, Fbxo44, Slc7a2, Cdca4, Arc, Pcdha5, Spg7, Kansl1, Zp3, Kcna4, Piezo1, Vrtn, Bag1,
Uqcrq, Gm7008, Taar7f, Nsun5, Sos1, Acbd4, Pkm, Pcdhb22, Tmem140, Slc35b2, Pafah1b1, Pfkp, Sdhd, Morn2, Zfp710, Unc80, Ankhd1, Cbx4, Bmerb1, Gorasp2, Hsdl2, Thap11, Ttc9, Rubcn, Bub1,
Med17, Naip5, Zdhhc15, Ddx21, Tada2b, Selenos, Fam89b, Adamtsl4, H2az1, Ppme1, Slamf8, Ccl27a, Msl1, Cdkn1c, Unc5cl, Cdnf, Csdc2, Gm37389, Tex19.1, Hmgn2, Sirt6, Spata4, Tagap1, Rasal3, Jkamp,
Hoxa4, U2af1l4, Asb13, Slc17a5, Lrp5, Neurl1b, Mad2l1bp, Lrrc40, Ston2, Ldb1, Gabrp, Cilk1, Dennd6b, Bik, Rph3al, Ranbp9, Mei1, Fut4, Tsga10, Zfp334, Scarb2, Epb41l1, Prrt1, Dnajb14, Pdcl2,
Ceacam1, Bri3, Trappc3, Snx5, Mef2c, Cep170, Yme1l1, Yy2, Tmeff1, Crb3, Ptpn23, Cacng5, Fam78a, Maff, Psma7, Rere, Stkld1, Il1rap, Chd6, Hivep3, Bloc1s4, Chl1, Zfp605, Abl2, Erfe,
Neurl2, Cenpo, Vps35, Rusf1, Tcaf2, Atg101, Atxn10, Zranb3, Btg1, Pbx1, Ier2, Nxn, Naa30, Ttc9b, Slc35e2, Slc48a1, Scn2a, Usp24, Cenps, Slc41a3, Tet1, Snx16, Gm10720, Eya1, Aurka,
Vgll3, Slfn2, Slc44a4, Gria2, Dgkz, Fbxo42, Fam110d, Ssr2, Sh3glb1, Cd200r1, Dnajc8, Cd300ld3, Ranbp6, Bud23, Mapk14, Hapln1, Rab4a, Prex1, Dctn3, Gnptg, Zdhhc16, Pogk, Spryd7, Eif4enif1, Pdcd10,
Usp43, Atp11c, Trbv2, Lyplal1, Ndufa2, H1f3, Parp10, Gjc2, Sgcb, Dip2b, Noc2l, Pgf, Snap23, Kxd1, Cdca8, Pnrc2, Sir2l1, Iglv3, Sprr2b, Uggt2, Gm20518, Cln3, Prss35, Efhb, Kif26a,
Il1rl2, H2ac8, Zbtb48, Gmpr, Surf4, Slc11a2, Gng7, Nkg7, Gm10800, Rexo4, Pcnx3, Pde10a, Naa35, Gipc1, Otud5, Rnf38, Magi2, Hinfp, Rpl22, Mbtps2, Cops7a, Exosc2, 1700069L16Rik, Spats2, Wnt2b,
Rgl3, Glipr1l1, Strip1, Cd80, Mtco2, Spata24, Nkain2, Fgf20, Ndufa13, Nle1, Ccng2, Gcnt1, Pa2g4, Pomgnt2, Pld3, Carmil1, Dph2, Zfp995, Six4, Eri3, Ifnar2, Il17rd, Cdc42bpg, Speer1e, Slc16a3,
Taf10, Ubxn2a, Dio3, Rpl37a, Bcl2l15, Adat1, Tjp2, Zfp106, Myl4, Ttc1, Cfap73, Spryd4, Zfp874a, Icam1, Kif9, Adnp, Mrpl44, Nsmaf, Pigz, Hnf1b, Nck1, Tspan33, Klf16, Upf2, Xrra1,
Ets1, Smim13, Spon2, Timm23, Gstp3, Polr3a, Prkn, Pou2af3, Pgrmc1, Cadm1, Mrps14, Peak1, Mllt6, Gm9922, Lrch4, Ttc38, Mpp4, Sardh, Lefty1, Ptp4a3, Aebp2, Adamts18, Aar2, Tvp23b, Dctn1,
Kpnb1, Slc16a14, Ralgapa2, Odf2l, Tmem167, Gpat3, Ptges3, Foxq1, Ercc4, Wipf3, Trib2, Cdc42ep5, Supt16, Rlim, Abcf2, Ddx24, Rpain, Armh1, Epb41l5, Kpna2, Pfdn1, Commd4, Lin7c, Sox12, Stt3b,
Itgax, Dkkl1, Efna4, Cops4, Efr3a, Dmxl2, Mrps16, Birc2, Brdt, Zbtb4, Tbx2, Rfc5, Prss36, Kmt5a, Nr1d2, Rad54l2, Bnip2, Wnt1, Gm14137, Arid4a, Cep126, Tmem120b, Tnip2, Tmem87b, Zfp512,
Acyp1, Srprb, Xxylt1, Insr, Snrpd3, Kifc3, Dnah11, Rrm2b, Mfn1, Dnlz, Lxn, Trp53i11, Hey2, Gng8, Calcoco1, Tbc1d14, Saxo2, Nasp, Ulbp1, Rabep2, Galnt2, Srrm1, Slc25a15, Cstf2, Strn3,
Zkscan4, Mims1, Slc22a21, Trip13, Osbpl3, Spc24, Nudt4, Entrep3, Gla, Sh3bp2, Oaz1, Pgam2, Fbh1, Pdia6, Jrk, Dach2, Letm1, Irf4, Cox4i1, Slc30a2, Mob3c, Cdip1, Poglut2, Psma5, Ticam2,
Slc35a5, Zfp827, Nme1, Vps41, Spry2, Foxk1, Atrnl1, Copz1, St3gal3, Stxbp6, Taf8, Rnf26, Ppp1r10, Cdiptos, Ube2j2, Atxn7l1, Dido1, Pcsk1, Nmt1, Mzt2, Tril, Noct, Cep250, Cct6b, Prim2,
Gm9776, Rwdd1, Itgb3, Glrx2, Nudt5, Tmem200b, Polr2d, Bzw2, Ptprc, Nckap1l, Phkg2, Galm, Sh3gl2, Csnk1g1, Tlk1, Cyb5r3, Zmym4, Ppp1r12a, Cwc27, Zbtb43, Tasp1, Rcan2, Inafm2, Med9, Mtpn,
Pard3b, Klhl15, Yeats4, Bcl9l, Fam98a, Gm13889, Adam15, Mrps21, Spata7, Ssbp2, Rab3d, Ssr1, Slu7, Ttn, Serpinb9b, Cops9, Pofut4, Ppm1k, Alkbh5, Mettl18, Sntb1, Ppp1r21, Pros1, Cadm4, Mgat4c,
Znrd2, Pcbp3, Igkv2-112, Dnah14, Fbxo3, Adtrp, Cstf1, Aip, LTO1, Ltk, Npnt, Nrxn2, Mrpl43, Tmcc1, Fbxo28, Mbnl3, Tlx3, Trim24, Slc52a2, Glyr1, Pomk, Abhd16b, Ccdc137, Trbv12-1, Cfp,
Sfxn2, Fabp5, Rftn2, Eif3j1, Sgpp1, Zfp644, Tnfrsf11a, Agrp, Leng8, Mpdu1, Hspb3, Rag2, Pkd1l3, Sft2d2, Mettl1, Dnaaf5, Rps21, Smim19, Ppa2, Tubgcp3, AA986860, Rif1, Cacnb2, Hspa1l, Taf1b,
Hspb7, Ing1, Mtcp1, Mdm2, Gm3625, Rasd1, Aars2, Xrcc1, Umps, Raph1, Trappc12, Rtf2, Vma12, Zxdc, Ube2i, Ugt1a6a, Pds5b, Bcl2l2, Atp7a, Zfp664, Wdr37, Arx, Plxna3, Itfg2, Akt1,
Prxl2c, Hint1, Rab21, Mcc, Igkv12-89, Slc39a11, Actr6, Bicd2, Plpp6, Gas7, Ippk, Pqbp1, Sdf4, Kdelr3, Nat10, Trps1, Tbc1d16, Aasdhppt, Nagpa, Tbx19, Trpm8, Pygo2, Cars2, Kcnq4, Rmnd5a,
Phxr2, Coq8b, Tmub2, Prkcz, Ddah2, P2rx7, Crebl2, Ctdspl, Ceacam13, Tfap2c, Csnk1g2, Fdxr, Phf3, Septin10, Tpmt, Xkr8, Lonp1, Pnpo, Akr1e1, Pnpla3, Acp1, Pex11b, Mms19, Wfs1, Nans,
Rilpl2, Txndc16, Sesn2, Zfp458, Bpnt1, Dnah7c, L1td1, Numb, Rmdn1, Dhx34, Ccn1, Cryga, Troap, Foxn3, Sec63, Cd300a, Ggnbp1, Vax2, Uqcrh, Topaz1, Kif24, Ghr, Mios, Gpr45, Trav15-1-dv6-1,
Tmem106c, Zfp324, Tob2, Comt, 4930404H24Rik, Gm9958, Ilk, Neil1, Aars1, Afg1l, Nt5c, Zfp395, Rab11a, Ezh1, Wdr46, Wdr53, Phka2, Syt5, Rps7, Hexa, Id3, Spmap2l, Plod3, Gabra5, Efr3b,
Pik3r1, Timm50, Pjvk, Frmpd4, Lrrc36, Cwc25, Coro2a, Isca2, Ndufc1, Prmt5, Trp53, Srsf4, Sdf2l1, Clspn, Cdkn1b, Sinhcaf, Tmem184c, Spint2, AW554918, Cad, Arpc5, Mgst1, Larp4, Zfp758, Atp5f1b,
Dpysl2, Inpp4a, Slc12a9, Stag2, Pex14, Mks1, Pcbd2, Creb1, Cbln2, Cdk19, Prkag2, Pus7, Caprin2, Prdm13, Btk, Mical2, Hddc2, Gpx7, Ifi206, Trmt10a, Dynlrb2, Gm9936, Ighd, Dnm3, Ralgps1,
Nr1h3, Gna11, Kif2c, Ywhab, Hsf2bp, Pnma2, Klhl42, Emc10, L1cam, Trmt2a, Serpinb7, Lrrc32, Orai2, Depdc1a, Fnbp1l, Nde1, Ncbp2, Rad54b, Nbas, Ehd4, Gm20403, Memo1, Mrpl24, Nfkbib, Mtg1,
Gpr19, Gfod1, Cisd2, Pax5, Kpna3, Hpgd, Zmym2, Ttyh1, Ccne2, Map3k11, Sema3b, Thumpd2, Parl, Cmklr1, Osgin2, Pigv, Tcp11, Nek8, Slc66a1, Ube2m, Sptbn1, Xrn1, Zfp82, Cpne8, Adamts3,
Taf1d, Dkk4, Exoc8, Dipk1b, Dcn, Rtp4, Slc38a7, Wfdc21, Gsk3a, Nkx1-2, Faf2, Rrp9, Gemin7, Pms2, Exoc4, Gm44503, Dgke, Trip12, Als2cl, Cux2, Immt, Manea, Cnot4, Coxfa4, Timmdc1,
Mfap3l, Cxcl10, Myl6, Tmprss7, Plrg1, Anapc1, Myo5a, Atg7, Fgfr1op2, Selenof, Fhod3, Serpinb6a, Get1, Nefh, Phlpp2, Slc35a1, Purb, Ina, Nrarp, Itga2b, Echdc1, Wdr83os, Steap3, Gnl3, Rtn4r,
Polr1e, Wdr31, Cdc42ep4, Krit1, B4galnt2, Sucla2, Ctc1, Gprin1, Ifngr1, Dpf1, Zfp7, Med13, Btla, Txndc11, Ctr9, Nkain4, Taz, Zfhx2, Tax1bp3, Rnmt, Plscr3, Tex2, Smpd5, Igtp, Nubpl,
Synpo, Ppp1r11, Mfsd8, Tpcn2, Ctso, Plekhg2, Ppfia3, Sting1, Reln, Polg, Jarid2, Mblac2, Pot1a, Cep78, Proser2, Adgrg1, Psmg1, Ranbp3, Them7, Tm7sf3, Ddrgk1, Snapc1, Adipor2, Ktn1, Rcbtb1,
Dmrt2, Nlrp10, Gosr1, Arl14ep, Rnf167, Rtkn, Gypa, Tnip3, Mbd6, Fance, Rraga, Samd8, Cyb5d2, Vps13d, Zfp777, Galnt6, Ppp1r36, Chkb, Zbtb17, Psmc5, Nckipsd, Anxa7, Carhsp1, Camta1, Jmjd6

Transcription factor: Nipbl (NIPBL cohesin loading factor)
